Organism: Homo sapiens
Source: miEAA, TransmiR Transcription factors precursor

microRNAs (501):
hsa-mir-449a hsa-mir-558 hsa-mir-6796 hsa-mir-12121 hsa-mir-6851 hsa-mir-1256 hsa-mir-634 hsa-mir-940 hsa-mir-219a-1 hsa-mir-3922 hsa-mir-7113 hsa-mir-183 hsa-mir-320a hsa-mir-6766 hsa-mir-4512 hsa-mir-6748 hsa-mir-625 hsa-mir-4782 hsa-mir-6862-1 hsa-mir-1302-11 hsa-mir-6077 hsa-mir-6856 hsa-mir-1281 hsa-mir-942 hsa-mir-550a-2
hsa-mir-6784 hsa-mir-4720 hsa-mir-25 hsa-mir-4467 hsa-mir-591 hsa-mir-6775 hsa-mir-1225 hsa-mir-6837 hsa-mir-6728 hsa-mir-33b hsa-mir-4449 hsa-mir-4530 hsa-mir-6762 hsa-mir-4753 hsa-mir-1343 hsa-mir-18a hsa-mir-4428 hsa-mir-579 hsa-mir-3124 hsa-mir-4258 hsa-mir-4742 hsa-mir-3127 hsa-mir-6743 hsa-mir-5010 hsa-mir-6891
hsa-mir-581 hsa-mir-9-1 hsa-mir-6770-3 hsa-mir-4747 hsa-mir-4804 hsa-mir-103a-1 hsa-mir-8077 hsa-mir-6821 hsa-mir-4724 hsa-mir-5581 hsa-mir-6758 hsa-mir-4745 hsa-mir-7856 hsa-mir-4707 hsa-mir-6777 hsa-mir-4706 hsa-mir-4755 hsa-mir-181a-1 hsa-mir-4681 hsa-mir-6805 hsa-mir-4674 hsa-mir-1236 hsa-mir-4761 hsa-mir-4651 hsa-mir-1262
hsa-mir-4803 hsa-mir-5088 hsa-mir-3158-1 hsa-mir-186 hsa-mir-4498 hsa-mir-548bb hsa-mir-6870 hsa-mir-6750 hsa-mir-6838 hsa-mir-935 hsa-mir-3192 hsa-mir-636 hsa-mir-7108 hsa-mir-761 hsa-mir-4326 hsa-mir-7705 hsa-mir-6516 hsa-mir-3198-2 hsa-mir-6789 hsa-mir-554 hsa-mir-3064 hsa-mir-555 hsa-mir-6070 hsa-mir-4534 hsa-mir-345
hsa-mir-3177 hsa-mir-4775 hsa-mir-33a hsa-mir-616 hsa-mir-30c-1 hsa-mir-6763 hsa-mir-1227 hsa-mir-4515 hsa-mir-593 hsa-mir-5091 hsa-mir-4470 hsa-mir-12130 hsa-mir-4751 hsa-mir-7110 hsa-mir-551b hsa-mir-1913 hsa-mir-4421 hsa-mir-589 hsa-mir-624 hsa-mir-9851 hsa-mir-6831 hsa-mir-1307 hsa-mir-30e hsa-mir-6761 hsa-mir-3941
hsa-mir-6751 hsa-mir-6839 hsa-mir-3610 hsa-mir-586 hsa-mir-454 hsa-mir-3649 hsa-mir-6834 hsa-mir-6079 hsa-mir-6084 hsa-mir-3180-2 hsa-mir-6883 hsa-mir-1224 hsa-mir-765 hsa-mir-6740 hsa-mir-6742 hsa-mir-3164 hsa-mir-3180-5 hsa-mir-4677 hsa-mir-6889 hsa-mir-93 hsa-mir-4296 hsa-mir-639 hsa-mir-6855 hsa-mir-3655 hsa-mir-504
hsa-mir-30a hsa-mir-5001 hsa-mir-3199-2 hsa-mir-6514 hsa-mir-6848 hsa-let-7f-2 hsa-mir-580 hsa-mir-6730 hsa-mir-553 hsa-mir-218-1 hsa-mir-8072 hsa-mir-140 hsa-mir-644a hsa-mir-12133 hsa-mir-7706 hsa-mir-1293 hsa-mir-4511 hsa-mir-3917 hsa-mir-4523 hsa-mir-6798 hsa-mir-10393 hsa-mir-3926-1 hsa-mir-6826 hsa-mir-629 hsa-mir-3180-3
hsa-mir-6719 hsa-mir-32 hsa-mir-613 hsa-mir-3180-1 hsa-mir-1914 hsa-mir-6814 hsa-mir-6165 hsa-mir-548at hsa-mir-182 hsa-mir-4297 hsa-mir-7976 hsa-mir-1302-10 hsa-mir-6759 hsa-mir-10a hsa-mir-6892 hsa-mir-6820 hsa-mir-3120 hsa-mir-6825 hsa-mir-6756 hsa-mir-6843 hsa-mir-1288 hsa-mir-3184 hsa-mir-4473 hsa-mir-5094 hsa-mir-548u
hsa-mir-3179-1 hsa-mir-6850 hsa-mir-3615 hsa-mir-1469 hsa-mir-641 hsa-mir-877 hsa-mir-4306 hsa-mir-6859-3 hsa-mir-3193 hsa-mir-1292 hsa-mir-21 hsa-mir-9898 hsa-mir-4648 hsa-mir-10392 hsa-mir-1302-3 hsa-mir-4669 hsa-mir-10522 hsa-mir-4466 hsa-mir-6816 hsa-mir-1181 hsa-mir-3085 hsa-mir-3939 hsa-mir-6803 hsa-mir-6878 hsa-mir-3145
hsa-mir-181b-1 hsa-mir-4684 hsa-mir-1277 hsa-mir-6862-2 hsa-mir-4795 hsa-mir-12122 hsa-mir-6090 hsa-mir-10394 hsa-mir-6741 hsa-mir-664b hsa-mir-4800 hsa-mir-3143 hsa-mir-4453 hsa-mir-3133 hsa-mir-762 hsa-mir-6500 hsa-mir-6859-1 hsa-mir-4504 hsa-mir-647 hsa-mir-181b-2 hsa-mir-1244-1 hsa-mir-101-2 hsa-mir-4668 hsa-mir-3621 hsa-mir-4479
hsa-mir-6727 hsa-mir-1182 hsa-mir-6895 hsa-mir-1276 hsa-mir-4444-1 hsa-mir-548d-1 hsa-mir-6835 hsa-mir-659 hsa-mir-5706 hsa-mir-4723 hsa-mir-1178 hsa-mir-7-1 hsa-mir-658 hsa-mir-7114 hsa-mir-3650 hsa-mir-3175 hsa-mir-4521 hsa-mir-4764 hsa-mir-583 hsa-mir-3928 hsa-mir-6888 hsa-mir-5696 hsa-mir-4728 hsa-mir-1289-1 hsa-mir-4295
hsa-mir-301a hsa-mir-6882 hsa-mir-6720 hsa-mir-548h-3 hsa-mir-3146 hsa-mir-628 hsa-mir-6857 hsa-mir-6508 hsa-mir-590 hsa-mir-6770-1 hsa-mir-6812 hsa-mir-4633 hsa-mir-3165 hsa-mir-6873 hsa-mir-423 hsa-mir-6853 hsa-mir-1306 hsa-mir-3658 hsa-mir-623 hsa-mir-6529 hsa-mir-597 hsa-mir-16-1 hsa-mir-6894 hsa-mir-92a-1 hsa-mir-4691
hsa-mir-671 hsa-mir-6749 hsa-mir-6886 hsa-mir-4754 hsa-mir-4733 hsa-mir-4727 hsa-mir-6868 hsa-mir-643 hsa-mir-4474 hsa-mir-6733 hsa-mir-5188 hsa-mir-1255b-2 hsa-mir-3675 hsa-mir-6783 hsa-mir-578 hsa-mir-8075 hsa-mir-29c hsa-mir-449c hsa-mir-4638 hsa-mir-7845 hsa-mir-6801 hsa-mir-544b hsa-mir-6815 hsa-mir-3651 hsa-mir-4779
hsa-mir-3677 hsa-mir-3191 hsa-mir-4482 hsa-mir-4673 hsa-mir-4644 hsa-mir-6737 hsa-mir-548e hsa-mir-2116 hsa-mir-1278 hsa-mir-5089 hsa-mir-6511b-1 hsa-mir-6827 hsa-mir-107 hsa-mir-612 hsa-mir-378j hsa-mir-378d-2 hsa-mir-3188 hsa-mir-10397 hsa-mir-6776 hsa-mir-19b-1 hsa-mir-3613 hsa-mir-148a hsa-mir-627 hsa-mir-4657 hsa-mir-5087
hsa-mir-6804 hsa-mir-3153 hsa-mir-3684 hsa-mir-3678 hsa-mir-4680 hsa-mir-664a hsa-mir-6799 hsa-mir-98 hsa-mir-744 hsa-mir-146b hsa-mir-6739 hsa-mir-564 hsa-mir-6802 hsa-mir-4678 hsa-mir-1291 hsa-mir-3179-4 hsa-mir-6515 hsa-mir-1825 hsa-mir-1537 hsa-mir-6133 hsa-mir-92b hsa-mir-499a hsa-mir-4637 hsa-mir-3122 hsa-mir-943
hsa-mir-5690 hsa-mir-4485 hsa-mir-4660 hsa-mir-3652 hsa-mir-1238 hsa-mir-6511a-1 hsa-mir-3944 hsa-mir-4666a hsa-mir-3913-2 hsa-mir-3688-2 hsa-mir-6810 hsa-mir-425 hsa-mir-1302-2 hsa-mir-6747 hsa-mir-20a hsa-mir-9718 hsa-mir-6832 hsa-mir-6840 hsa-mir-6769a hsa-mir-5192 hsa-mir-2276 hsa-mir-6501 hsa-mir-1268b hsa-mir-3912 hsa-mir-3614
hsa-mir-5697 hsa-mir-1539 hsa-mir-15a hsa-mir-1266 hsa-mir-4642 hsa-let-7i hsa-mir-1304 hsa-mir-16-2 hsa-mir-5047 hsa-mir-6866 hsa-mir-19a hsa-mir-582 hsa-mir-6819 hsa-mir-1294 hsa-mir-103a-2 hsa-mir-6779 hsa-mir-3618 hsa-mir-6797 hsa-mir-7111 hsa-mir-3661 hsa-mir-548o-2 hsa-mir-4519 hsa-mir-6844 hsa-mir-15b hsa-mir-7160
hsa-mir-3138 hsa-mir-3140 hsa-mir-1183 hsa-mir-2110 hsa-mir-191 hsa-mir-3665 hsa-mir-548j hsa-mir-1285-2 hsa-mir-3648-2 hsa-mir-6807 hsa-mir-148b hsa-mir-449b hsa-mir-12127 hsa-mir-106b hsa-mir-760 hsa-mir-6778 hsa-mir-1322 hsa-mir-766 hsa-mir-6781 hsa-mir-30c-2 hsa-mir-5009 hsa-mir-8086 hsa-mir-619 hsa-mir-4676 hsa-mir-4434
hsa-mir-6847 hsa-mir-12129 hsa-mir-4522 hsa-mir-10396a hsa-mir-3913-1 hsa-mir-4683 hsa-mir-3157 hsa-mir-5090 hsa-mir-548aw hsa-mir-5695 hsa-mir-4757 hsa-mir-96 hsa-mir-1248 hsa-mir-4308 hsa-mir-548k hsa-mir-29b-2 hsa-mir-1271 hsa-mir-548l hsa-mir-632 hsa-mir-324 hsa-mir-4738 hsa-mir-6729 hsa-mir-3605 hsa-mir-4646 hsa-mir-4639
hsa-mir-3680-2 hsa-mir-5189 hsa-mir-4501 hsa-mir-6732 hsa-mir-6764 hsa-mir-5692c-2 hsa-mir-6852 hsa-mir-2355 hsa-mir-4315-1 hsa-mir-6755 hsa-mir-7851 hsa-mir-6880 hsa-mir-4786 hsa-mir-17 hsa-mir-12119 hsa-mir-3662 hsa-mir-320b-2 hsa-mir-3115 hsa-mir-2909 hsa-mir-181a-2 hsa-mir-6881 hsa-mir-3620 hsa-mir-4520-2 hsa-mir-3190 hsa-mir-4794
hsa-mir-4771-2

microRNA set: ASXL1
